# endophthalmitis

Organism: Mus musculus
Source: Mouse Genome Informatics, Mammalian Phenotype annotations of single-gene genotypes

inflammation of the internal structures of the tissues in the eyeball

Genes whose perturbation gives this phenotype (1):
- Cd36 (CD36 molecule): Cd36<obl>/Cd36<obl> PMID:15690042

Further genes annotated to more specific terms (2):
- Aire (autoimmune regulator)
- Sparc (secreted acidic cysteine rich glycoprotein)

Identifier: MP:0003665
Parent terms: is a eye inflammation
Child terms with annotated genes: vitreous body inflammation (2)
